Organism: Gallus gallus
Source: Gene Ontology annotations
Aspect: biological process
Evidence codes: IEA electronic annotation

Genes annotated directly (1):
- BCAT1: involved in, IEA

Further genes annotated to more specific terms (17):
ACADSB, ACAT1, ALDH6A1, AUH, BCKDHA, BCKDHB, DBT, DLD, ECHS1, HIBADH, HIBCH, HMGCL, IVD, MCCC1, MCCC2, MCCC2L, PPM1K

GO term: branched-chain amino acid metabolic process
The chemical reactions and pathways involving amino acids containing a branched carbon skeleton, comprising isoleucine, leucine and valine.
Identifier: GO:0009081
Synonyms: branched chain family amino acid metabolism
Parent terms: is a amino acid metabolic process; is a carboxylic acid metabolic process
Child terms with annotated genes: L-leucine metabolic process (9); branched-chain amino acid catabolic process (18)
